GO term: N-terminal peptidyl-methionine acetylation
Species: Bos taurus
Database: Gene Ontology annotations
Description: The acetylation of the N-terminal methionine of proteins to form the derivative N-acetyl-L-methionine.
Identifier: GO:0017196
Parent terms: is a N-terminal protein amino acid acetylation; is a peptidyl-methionine modification
Aspect: biological process
Evidence codes: ISS sequence or structural similarity

Genes annotated directly (1):
- NAA60 (N-alpha-acetyltransferase 60, NatF catalytic subunit): involved in, ISS
